Organism: Homo sapiens
Source: ChEA3 tissue library, fibroblast
Content: genes co-expressed with the factor in samples of this tissue

Co-expressed genes (300):
SUMO1, METTL5, MRPL1, AK6, CAPZA2, SNRPE, PSMA4, CALM2, RPP40, GTF2A2, ZFAND6, RAB18, MRPS18C, PSMA2, TOMM5, CACYBP, C1GALT1C1, MORN2, SPCS2, CMC1, RAP1B, NDUFC2, VTA1, SMN2, SEPTIN7,
ARF4, UBLCP1, CHMP2B, SRP9, CSTF1, EEF1E1, SNRPG, HSBP1, RBIS, TMBIM4, PPA2, PAIP2, MORF4L2, LYPLAL1, TCEAL8, MPHOSPH10, ZCRB1, MRPL22, VPS29, VAPA, GHITM, DPY30, CNOT7, TXNDC9, MRPL13,
DCAF13, KGD4, FYTTD1, SELENOF, H3-3B, ARPC5, PTS, FKBP3, DSTN, RAB1A, ERLEC1, SUB1, COX16, RAMAC, BCAS2, OSTC, NDUFA5, SRP14, ARLN, C15orf61, SKP1, SSB, SH3BGRL, NUCB2, LY96,
IFT25, TXNL1, TAF9, TMEM167A, PIGF, METAP2, ZBED11, GLMN, TMEM126B, ACTR6, UBE2D3, PDCD10, GOLT1B, CHURC1, MOB4, CDK7, LSM5, LSM6, MRPL15, DCPH1, UBE2N, SS18L2, BTF3L4, SDCBP, CYRIB,
MRPS10, SRIP2, POLR2K, NDUFAF4, IER3IP1, RWDD1, SYF2, RAB2A, COMMD6, RNF13, RWDD4, TMCO1, PIGC, PSMD14, MED4, BET1, GPN3, TXNDC17, TGDS, HPF1, LECT2, ISCA2, NDUFB3, CLDND1, C14orf119,
ATP5MK, DNAJC19, NBDY, PPA1, PTGES3, EIF3M, UBE2V2, HSPE1-MOB4, EAPP, PSMA3, GTF3C6, DPM1, SUMO2, KRCC1, MMADHC, GNG11, CNBP, SEM1, EIF1B, VBP1, CRBN, DCTN6, SSBP1, ECHDC1, MRPL50,
BZW1, GNG10, RP11-74D7.1, MRPL33, AP1S2, DENR, DRAM2, AP3S1, RPP38, RLIG1, BCAT1, PAK1IP1, TMEM70, ZNF271P, C11orf58, TIMM9, TIMM17A, NDUFC1, SNX3, TES, GLRX3, RWDD3, PRDX3, CETN3, SYPL1,
HNRNPH2, MOCS2, STMP1, PMPCB, TMEM230, GNG5, CWC27, POLR3GL, MRPS9, EXOSC3, ATG12, BLOC1S2, LAMTOR3, ORMDL1, GLRX2, ARL1, UTP11, AIMP1, CNIH4, DPH3, REEP5, ERG28, UCHL5, PDCD5, HNRNPH1,
ZNG1B, YWHAZ, CISD2, SCCPDH, ALG5, HMGN3, ZRANB2, PSMA1, LACTB2, CGRRF1, TMEM263, KATNBL1, GCC2, UBE2D1, ZNF706, ASF1A, CYCS, PSTK, CEP15, WTAP, GGPS1, RNPC3, STMN1, VRK2, PIBF1,
NIPSNAP3A, DNTTIP2, TIPRL, PRKRA, PCMT1, SEC22B, UNC50, EIF3E, GCSH, MTRES1, CD164, CCDC66, EIF4E, NUDT5, NME7, RP11-384B12.2, RP11-221H10.1, PFN2, RP3-481F12.1, EEF1AKMT2, EMC4, METTL25, IQCK, YEATS4, CCDC43,
ANAPC10, SVIP, CHMP5, RP11-587P21.1, MOB1A, RARS1, C1D, PSMD10, SLC38A6, MAGOHB, NDUFS4, NSL1, COMMD2, COMMD10, DIMT1, SRSF3, FANCF, CCDC90B, SRP19, TLK1, SMN1, TCEAL9, XPA, RP11-526K21.2, RP13-685P2.8,
NDUFAB1, VPS26A, THOC7, TRMT10C, KCNJ14, VPS36, TMEM14A, TMEM128, KRT10, MTND5P24, MYL12B, C1orf56, TBK1, NDUFB6, CHCHD1, PSMC6, COX6C, GTF2H5, VCF2, DEPDC7, RP11-345J4.5, HMGN2P34, UBE2G1, ACOT13, ERGIC2

Transcription factor: NFYB (nuclear transcription factor Y subunit beta)
